Valine, leucine and isoleucine degradation
Drosophila melanogaster, FlyEnrichr library KEGG 2019

Set type: genes taking part in a curated pathway

Genes (32):
Acat1 Acat2 Acsf3 Aldh Aldh7A1 Arc42 Bcat BckdhA BckdhB CG11241 CG15093 CG17896 CG31075 CG3902 CG4860 CG6638 CG7430 CG8778 Dbct Echs1 Gabat Hibch Hmgcl Hmgs Mcad
Mccc1 Mccc2 Mtpalpha Ndf SCOT scu yip2
